GO term: ribosome disassembly
Species: Xenopus laevis
Database: Gene Ontology annotations
Description: The disaggregation of a ribosome into its constituent components; includes the dissociation of ribosomal subunits.
Identifier: GO:0032790
Parent terms: is a organelle disassembly
Child terms with annotated genes: rescue of stalled cytosolic ribosome (10)
Aspect: biological process
Evidence codes: IEA electronic annotation; ISS sequence or structural similarity

Genes annotated directly (4):
- pelo.L (pelota homolog L homeolog): acts upstream of or within, ISS
- rnf10.S (ring finger protein 10 S homeolog): acts upstream of or within, ISS
- ufsp2.L (UFM1-specific peptidase 2 L homeolog): acts upstream of or within, ISS
- gfm2.L (G elongation factor, mitochondrial 2 L homeolog): acts upstream of or within, IEA

Further genes annotated to more specific terms (9):
- klhdc10.L (kelch domain containing 10 L homeolog)
- ltn1.L (listerin E3 ubiquitin protein ligase 1 L homeolog)
- nemf.L (nuclear export mediator factor L homeolog)
- skic8.L (SKI8 subunit of superkiller complex L homeolog)
- trip4.L (thyroid hormone receptor interactor 4 L homeolog)
- usp10.L (ubiquitin specific peptidase 10 L homeolog)
- usp10.S (ubiquitin specific peptidase 10 S homeolog)
- znf598.L (zinc finger protein 598 L homeolog)
- znf598.S (zinc finger protein 598 S homeolog)
